Organism: Homo sapiens
Source: TFLink, small-scale evidence

Targets (1):
- CDKN1A (cyclin dependent kinase inhibitor 1A): inferred by curator [TRRUST]; PMID 29087512, 19934318

Transcription factor: EBF3 (EBF transcription factor 3)
